Organism: Mus musculus
Source: MSigDB 2026.2.Mm, GO biological process

Members (12):
- Atmin (ATM interactor)
- Cep135 (centrosomal protein 135)
- Cpap (centrosome assembly and centriole elongation protein)
- Dynll1 (dynein light chain LC8-type 1)
- Hap1 (huntingtin-associated protein 1)
- Htt (huntingtin)
- Pqbp1 (polyglutamine binding protein 1)
- Rp1 (retinitis pigmentosa 1 (human))
- Septin9 (septin 9)
- Tmem67 (transmembrane protein 67)
- Ttbk2 (tau tubulin kinase 2)
- Wrap73 (WD repeat containing, antisense to Trp73)

Gene list: GOBP_POSITIVE_REGULATION_OF_NON_MOTILE_CILIUM_ASSEMBLY
positive regulation of non-motile cilium assembly
Exact source: GO:1902857
